Organism: Caenorhabditis elegans
Source: Gene Ontology annotations
Aspect: molecular function
Evidence codes: IBA biological aspect of ancestor; IDA direct assay; IEA electronic annotation; IPI physical interaction; ISS sequence or structural similarity

Genes annotated directly (19):
- akt-1 (Serine/threonine-protein kinase akt-1): enables, IDA PMID:17580302; IPI with UniProtKB:P62157 PMID:17854888
- aspm-1 (Calponin-homology (CH) domain-containing protein): enables, IPI with cmd-1 PMID:19219036; IBA
- ckk-1 (Calcium/calmodulin-dependent protein kinase kinase): enables, IDA PMID:10336483; IDA PMID:10428833
- cmk-1 (Calcium/calmodulin-dependent protein kinase type 1): enables, IDA PMID:10428833; IBA
- dpy-6 (aECM cysteine-cradle domain-containing protein): enables, IPI with UniProtKB:P62157 PMID:17854888
- gly-2 (Alpha-1,6-mannosylglycoprotein 6-beta-N-acetylglucosaminyltransferase): enables, IPI with UniProtKB:P62157 PMID:17854888
- hda-4 (Histone deacetylase 4): enables, ISS PMID:12054517
- hsf-1 (Heat shock transcription factor hsf-1): enables, IPI with UniProtKB:P62157 PMID:17854888
- hum-4 (Myosin motor domain-containing protein): enables, IPI with UniProtKB:P62157 PMID:17854888
- hum-7 (Unconventional myosin-IXa-like): enables, IPI with UniProtKB:P62157 PMID:20538589
- mca-1 (Plasma membrane calcium-transporting ATPase mca-1): enables, IDA PMID:9933625
- nmy-2 (Myosin-11): enables, IPI with UniProtKB:P62157 PMID:17854888
- npp-1 (Nucleoporin Nup54 alpha-helical domain-containing protein): enables, IPI with UniProtKB:P62157 PMID:17854888
- obr-4 (Oxysterol-binding protein): enables, IPI with UniProtKB:P62157 PMID:17854888
- par-4 (Serine/threonine-protein kinase par-4): enables, IPI with UniProtKB:P62157 PMID:17854888
- pde-1 (Phosphodiesterase;putative 3',5'-cyclic phosphodiesterase pde-1): enables, IPI with UniProtKB:P62157 PMID:17854888
- ppk-1 (PIPK domain-containing protein): enables, IPI with UniProtKB:P62157 PMID:17854888
- rpl-7A (Large ribosomal subunit protein eL8): enables, IPI with UniProtKB:P62157 PMID:17854888
- tag-342 (transcription initiation factor TFIID subunit 13 family protein): enables, IPI with UniProtKB:P62157 PMID:17854888

Genes annotated directly: enables, IEA (5):
efk-1, phka-1, phkb-1, phkg-1, ptrn-1

Genes annotated directly: enables, IBA (7):
F39H12.3, mak-1, mak-2, mnk-1, pes-7, tax-6, unc-13

Genes annotated directly: enables, IEA; IBA (5):
kcnl-1 kcnl-2 kcnl-3 kcnl-4 unc-43

Complexes and other annotated entities (1):
- Fem-2 phosphatase complex: enables, IDA PMID:23760267

GO term: calmodulin binding
Binding to calmodulin, a calcium-binding protein with many roles, both in the calcium-bound and calcium-free states.
Identifier: GO:0005516
Parent terms: is a protein binding
